Organism: Danio rerio
Source: FishEnrichr library WikiPathways 2018
Set type: genes taking part in a curated pathway

Genes (60):
- hdac3 (histone deacetylase 3)
- gtf2h1 (general transcription factor IIH subunit 1)
- tbp (TATA box binding protein)
- jun (Jun proto-oncogene, AP-1 transcription factor subunit)
- hdac4 (histone deacetylase 4)
- ccnd1 (cyclin D1)
- gtf2b (general transcription factor IIB)
- esr1 (estrogen receptor 1)
- hdac8 (histone deacetylase 8)
- braf (B-Raf proto-oncogene, serine/threonine kinase)
- gtf2e2 (general transcription factor IIE subunit 2)
- gtf2h3 (general transcription factor IIH subunit 3)
- ikbkb (inhibitor of nuclear factor kappa B kinase subunit beta)
- ercc3 (ERCC excision repair 3, TFIIH core complex helicase subunit)
- mapk1 (mitogen-activated protein kinase 1)
- taf9 (TAF9 RNA polymerase II, TATA box binding protein (TBP)-associated factor)
- taf5 (TAF5 RNA polymerase II, TATA box binding protein (TBP)-associated factor)
- ccnh (cyclin H)
- pik3ca (phosphatidylinositol-4,5-bisphosphate 3-kinase, catalytic subunit alpha)
- gngt1 (G protein subunit gamma transducin 1)
- hdac5 (histone deacetylase 5)
- sp1 (sp1 transcription factor)
- ncor1 (nuclear receptor corepressor 1)
- gtf2e1 (general transcription factor IIE subunit 1)
- taf12 (TAF12 RNA polymerase II, TATA box binding protein (TBP)-associated factor)
- taf13 (TATA-box binding protein associated factor 13)
- ilk (integrin linked kinase)
- ercc2 (ERCC excision repair 2, TFIIH core complex helicase subunit)
- gtf2h2 (general transcription factor IIH subunit 2)
- polr2eb (RNA polymerase II, I and III subunit E, b)
- gnas (GNAS complex locus)
- polr2j (RNA polymerase II subunit J)
- bcl2a (BCL2 apoptosis regulator a)
- chuk (component of inhibitor of nuclear factor kappa B kinase complex)
- mapk14a (mitogen-activated protein kinase 14a)
- polr2a (RNA polymerase II subunit A)
- polr2g (RNA polymerase II subunit G)
- taf7 (TAF7 RNA polymerase II, TATA box binding protein (TBP)-associated factor)
- taf6 (TAF6 RNA polymerase II, TATA box binding protein (TBP)-associated factor)
- mnat1 (MNAT1 component of CDK activating kinase)
- gtf2h4 (general transcription factor IIH subunit 4)
- ikbkg (inhibitor of nuclear factor kappa B kinase regulatory subunit gamma)
- fosab (Fos proto-oncogene, AP-1 transcription factor subunit b)
- gtf2f2a (general transcription factor IIF subnit 2a)
- elk1 (ETS transcription factor ELK1)
- hdac1 (histone deacetylase 1)
- ep300a (EP300 lysine acetyltransferase a)
- polr2b (RNA polymerase II subunit B)
- gtf2a2 (general transcription factor IIA, 2)
- shc2 (SHC (Src homology 2 domain containing) transforming protein 2)
- gnb1a (G protein subunit beta 1a)
- cdk7 (cyclin dependent kinase 7)
- prkacaa (protein kinase, cAMP-dependent, catalytic, alpha, genome duplicate a)
- creb1a (cAMP responsive element binding protein 1a)
- grb2b (growth factor receptor bound protein 2b)
- hdac6 (histone deacetylase 6)
- map2k1 (mitogen-activated protein kinase kinase 1)
- src (SRC proto-oncogene, non-receptor tyrosine kinase)
- gper1 (G protein-coupled estrogen receptor 1)
- mapk9 (mitogen-activated protein kinase 9)

Gene set: Estrogen Signaling WP1330
